# NEURODEVELOPMENTAL DISORDER WITH BRAIN ANOMALIES AND WITH OR WITHOUT VERTEBRAL OR CARDIAC ANOMALIES

Organism: Homo sapiens
Source: Rat Genome Database disease ontology annotations
Evidence codes: IAGP association of genotype and phenotype

Genes annotated directly (1):
- DHX37 (DEAH-box helicase 37): IAGP from ClinVar; IAGP from OMIM; IAGP from ClinVar PMID:25741868; 1 more

Identifier: DOID:9002794
Synonyms: NEDBAVC
Parent terms: is a Neurodevelopmental Disorders; is a Multiple Abnormalities
